increased duration of mitotic cell cycle DNA replication checkpoint
Schizosaccharomyces pombe, PomBase single-locus phenotype annotations

A cell cycle checkpoint phenotype in which the duration of mitotic cell cycle arrest or delay due to regulation by the DNA replication checkpoint is greater than normal. The DNA replication checkpoint normally prevents the initiation of mitosis until DNA replication is complete.

Identifier: FYPO:0003545
Synonyms: increased duration of mitotic cell cycle DNA replication checkpoint activation; prolonged mitotic cell cycle DNA replication checkpoint
Parent terms: is a abnormal mitotic cell cycle DNA replication checkpoint

Genes whose perturbation gives this phenotype (4):
- cnd2 (condensin complex non-SMC subunit Cnd2): cnd2-1 (amino_acid_mutation, Not assayed or wild type, Other) PMID:12000964
- mcm4 (MCM DNA helicase complex subunit Mcm4): mcm4delta828-911 (partial_amino_acid_deletion, Not assayed or wild type, Western blot assay) PMID:18753627
- nap1 (histone H2A-H2B chaperone Nap1): nap1delta (deletion, Other) PMID:18474252
- rgf1 (RhoGEF family guanine nucleotide exchange factor Rgf1): rgf1delta (deletion, Other) PMID:24478458
